# RP11-408B11.2

Organism: Homo sapiens
Source: miEAA, NPInter mature

microRNAs (2):
- hsa-miR-224-5p
- hsa-miR-486-3p
